# VAX1 (ventral anterior homeobox 1)

Organism: Homo sapiens
Source: ChEA3 tissue library, cervix
Content: genes co-expressed with the factor in samples of this tissue

Co-expressed genes (300):
RPE65, ACTL6B, SLC8A2, TCF15, PHF21B, GJA3, MAGEA4, HMX1, CES5AP1, KIF1A, SOX2, DCDC2, NF1P8, INA, NALF2, AC133551.1, RNASEH1P1, KLHDC8A, KISS1R, SEMA3D, TMEM179, MRPS36P5, TP53TG3F, MMRN1, OTOL1,
GLDC, DEFB134, TMEM183AP1, TP53TG3C, RP11-510P12.1, MKNK2P1, ADGRG6, RGS4, GATA4, GRID2, AC243734.1, RP1-186E20.1, RP11-191H23.1, TP53TG3GP, KAAG1, SNCB, GABRD, RAB39B, AC092013.1, NF1P10, TINAG, BEND4, RP11-536C10.17, HCRTR2, RP11-364B14.3,
CUX2, CAMKV, PALM3, RP11-47A17.2, SUMO1P1, LIN28B, CA8, USP44, SYT3, MED15P8, RP5-1033K19.2, PPP1R1A, CLUHP4, CYP1D1P, TUBB2B, C2orf69P1, RP11-129H15.1, KIF5A, HMGB3P18, SOX8, CDRT15P10, TBC1D3P1, RP5-961K14.1, NR5A2, SPMIP2,
GS1-600G8.4, RP11-432M8.17, TUBB4A, PPM1E, OR8A1, SP3P, ATP1A3, NLRP4, RP11-404K5.1, CCDC63, ZNF705G, CACNG7, CTD-2319I12.9, HOXD1, CBLN1, IGLON5, DASS-161H22.6, HSPA1B, PIANP, KCNH2, OLIG2, ENTREP2, CARD18, PAX2, PRRT4,
ADGRB1, TMEM88, NMS, SPRY1, SCG2, RP11-436H11.1, ZSCAN1, KIF5C, MYOZ2, ZNF280A, ATXN3L, SRXN1, SEMA3E, PARP1P2, HBQ1, MAGEA10, TOX, TGIF2LX, RP11-15H7.2, DSCR4, CTNNA3, MLLT10P2, GNAT3, XXBAC-BPG32J3.22, TP53TG3B,
IGHV2OR16-5, MEIOB, PAX3, NF1P7, CACNA2D2, RP11-261B23.1, SYN1, PCSK1N, PRR36, CCT7P2, TRIM48, KB-1269D1.8, ADAM2, RNF128, RP11-554D14.2, LY6H, MAB21L2, CFAP77, TRIML1, HTR6, ERHP2, CDH18, NKAIN1P1, ZNF705D, NPPC,
RP11-554D14.4, KCNQ2, EFNB3, ISYNA1, DNAJB1, CNN2, CLUHP5, DUX4L19, DRD5P2, RP11-257I8.1, SCAMP5, SCGB3A2, ELOCP18, LRRC53, VAX2, RP11-536C10.20, PNMA8A, MAGEC1, PM20D1, RP11-746M1.2, RP11-165D20.1, TUBB3, DPP3P2, ZNF705CP, SOCS5P5,
CCDC140, RIMS3, CH17-13I23.1, OLFM3, SOSTDC1, ALDH4A1, C2orf72, AC136612.1, KCNC3, TATDN2P3, ERBB4, MAGEA5P, MAGEA2, ACTG1P22, SLC32A1, UBC, ADAM18, RNASEH1P2, GPC4, AC104073.1, PANX3, HSP90AA1, PDE4DIPP1, GPC3, CRMP1,
BTG4, RP11-81H14.4, LINGO1, RP11-673C5.1, PHLPP1, NKX2-5, RP11-763B22.7, LDHBP3, REEP2, FAM169A, NEBL, REG3G, GTSF1, CT476828.21, CT476828.5, LRRC3B, DRD5, GAP43, FGFR3P5, RARRES2P6, TRIM9, BARX2, GXYLT1P3, EMID1, GALNT18,
RAPGEF2, RP11-178C3.8, GNAQP1, OTX2, APBB2, COL26A1, FBLL1, UCHL1, C2CD4C, UQCRFS1P3, MAP6D1, TRIM49D2, MAP3K14, PDZD4, AC009477.7, ZNF849P, MRPL9P1, CYP26A1, ARL4A, MED12L, NMBR, CLIC4P3, DPYSL5, FAM90A7, NKAIN1,
FOXO1B, CH507-236L23.2, CH507-338C24.2, SP9, SLC25A5P7, KLF14, FOXG1, PALD1, HMOX1, SERTAD2, DDX11L16, POM121L2, NLRP2, NR2E1, ANKRD1, RP11-524C21.1, ZFP64, RPL5P20, TDRP, MLIP, SNX18P4, VGLL1, PSG6, RP11-536P16.5, MGAT3,
CADM2, VTA1P2, ATP5PBP7, RAB6B, RSPH14, DIRAS1, OR8Q1P, PSG11, HHIP, NCOR1P3, RP11-432M8.12, LA16C-60G3.6, ERICH5, CCT6A, LHX5, BOLA2P3, HSPA8, OR2H2, DLGAP3, MGARP, RP11-609L23.2, CEND1, RFPL4B, PSG5, AF146191.6
